Organism: Mus musculus
Source: Alliance of Genome Resources disease annotations
Evidence codes: IEA electronic annotation

Associated genes (1):
- Notch3 (notch 3): implicated via orthology, IEA based on NOTCH3 (Hsa)

Disease: lateral meningocele syndrome
A syndrome characterized by facial anomalies, hyperextensibility, hypotonia, and meningocele-related neurologic dysfunction that has material basis in heterozygous mutation in the NOTCH3 gene on chromosome 19p13.12.
Identifier: DOID:0111343
Synonyms: Lehman syndrome; LMNS; LMS
Parent terms: is a autosomal dominant disease; is a meningocele; is a syndrome; is a Multiple Abnormalities
